Ep
Caenorhabditis elegans, WormBase anatomy annotations

embryonic cell

Identifier: WBbt:0006612
Parent terms: is a E lineage cell; is a embryonic cell
Child terms with annotated genes: Ep nucleus (1)

Genes expressed here (37):
- wee-1.1 (Membrane-associated tyrosine- and threonine-specific cdc2-inhibitory kinase wee-1.1): WBPaper00024981; WBPaper00045713
- scc-1 (Sister chromatid cohesion protein 1): WBPaper00005937
- F53H8.3 (Major facilitator superfamily (MFS) profile domain-containing protein): WBPaper00005281
- sun-1 (Sun domain-containing protein 1): WBPaper00006526
- gsr-1 (Glutathione reductase, mitochondrial): WBPaper00049591
- lit-1 (Serine/threonine kinase NLK): WBPaper00006460
- gid-2 (RING-Gid-type domain-containing protein): WBPaper00024981
- elt-2 (Transcription factor elt-2): WBPaper00003129
- hlh-28 (BHLH domain-containing protein): WBPaper00024981
- nhr-2 (Nuclear hormone receptor family member nhr-2): WBPaper00002779; WBPaper00040986
- unc-32 (V-type proton ATPase 116 kDa subunit a 1): WBPaper00002318
- sdz-31 (SKN-1 Dependent Zygotic transcript): WBPaper00024645; WBPaper00024981
- med-1 (GATA-type domain-containing protein): WBPaper00004636
- unc-40 (Netrin receptor unc-40): WBPaper00002571
- sdz-38 (C2H2-type domain-containing protein): uncertain, WBPaper00024645
- mrg-1 (Mortality factor related protein 1): WBPaper00028985
- med-2 (GATA-type domain-containing protein): WBPaper00040986
- tbx-8 (T-box transcription factor tbx-8): WBPaper00006477; WBPaper00024194
- end-1 (GATA-type domain-containing protein): WBPaper00040986; WBPaper00002939; WBPaper00024981
- ref-1 (Regulator of fusion ref-1): WBPaper00025235
- sdz-23 (EGF-like domain-containing protein): WBPaper00026704; WBPaper00024645; WBPaper00024981
- ceh-13 (Homeobox protein ceh-13): WBPaper00002941; WBPaper00003508; WBPaper00005094
- tbx-9 (T-box transcription factor tbx-9): WBPaper00006477; WBPaper00024194
- F22B7.9 (uncharacterized protein): WBPaper00002318
- end-3 (GATA-type domain-containing protein): WBPaper00040986; WBPaper00024981; WBPaper00026622; 1 more
- sem-2 (Transcription factor sem-2): WBPaper00024981
- egl-27 (Egg-laying defective protein 27;GATA-type domain-containing protein): WBPaper00040986
- hcp-3 (Histone H3-like centromeric protein hcp-3): uncertain, WBPaper00005281
- B0228.7 (S-methyl-5'-thioadenosine phosphorylase): WBPaper00002318
- mes-3 (Polycomb protein mes-3): WBPaper00005019
- sdz-26 (SKN-1 Dependent Zygotic transcript): WBPaper00026704; WBPaper00024645
- mrck-1 (Serine/threonine-protein kinase mrck-1;non-specific serine/threonine protein kinase): WBPaper00049907
- plp-1 (Transcriptional activator plp-1): WBPaper00032400
- pal-1 (Homeobox protein pal-1): WBPaper00002573
- hlh-29 (BHLH domain-containing protein): WBPaper00024981; WBPaper00025235
- hnd-1 (Hand transcription factor 1): WBPaper00040986
- inx-3 (Innexin-3): WBPaper00005835

Genes expressed here: WBPaper00024645 (5):
- nit-1 (CN hydrolase domain-containing protein)
- sdz-1 (Skn-1 dependent zygotic transcript 1 protein)
- sdz-33 (F-box associated domain-containing protein sdz-33)
- sdz-36 (SKN-1 Dependent Zygotic transcript)
- sdz-4 (F-box domain-containing protein)

Further genes annotated to more specific terms (1):
- lin-12 (lin-12/Notch intracellular domain)
